EZH2 Y641N mutant (EZH2 Y641N)
Therapeutic Target Database, patented-recorded target

Gene: EZH2
Synonyms: Lysine Nmethyltransferase 6 Y641N mutant; Lysine N-methyltransferase 6 Y641N mutant; KMT6 Y641N mutant; Histonelysine Nmethyltransferase EZH2 Y641N mutant; Histone-lysine N-methyltransferase EZH2 Y641N mutant; EZH2 Y641N mutations; ENX1 Y641N mutant; ENX-1 Y641N mutant
EC number: EC 2.1.1.43
Function: Catalytic subunit of the PRC2/EED-EZH2 complex, which methylates 'Lys-9' (H3K9me) and 'Lys-27' (H3K27me) of histone H3, leading to transcriptional repression of the affected target gene. Able to mono-, di- and trimethylate 'Lys-27' of histone H3 to form H3K27me1, H3K27me2 and H3K27me3, respectively. Displays a preference for substrates with less methylation, loses activity when progressively more methyl groups are incorporated into H3K27, H3K27me0 > H3K27me1 > H3K27me2. Compared to EZH1-containing complexes, it is more abundant in embryonic stem cells and plays a major role in forming H3K27me3, which is required for embryonic stem cell identity and proper differentiation. The PRC2/EED-EZH2 complex may also serve as a recruiting platform for DNA methyltransferases, thereby linking two epigenetic repression systems. Genes repressed by the PRC2/EED-EZH2 complex include HOXC8, HOXA9, MYT1, CDKN2A and retinoic acid target genes. EZH2 can also methylate non-histone proteins such as the transcription factor GATA4 and the nuclear receptor RORA. Regulates the circadian clock via histone methylation at the promoter of the circadian genes. Essential for the CRY1/2-mediated repression of the transcriptional activation of PER1/2 by the CLOCK-ARNTL/BMAL1 heterodimer; involved in the di and trimethylation of 'Lys-27' of histone H3 on PER1/2 promoters which is necessary for the CRY1/2 proteins to inhibit transcription. Polycomb group (PcG) protein.

Drugs by highest clinical status
Patented: PMID28394193-Compound-56 (inhibitor); PMID28394193-Compound-46 (inhibitor); PMID28394193-Compound-57 (inhibitor); PMID28394193-Compound-55 (inhibitor); PMID28394193-Compound-45 (inhibitor)
